# GO0021879 forebrain neuron differentiation

Organism: Mus musculus
Source: miEAA, miRWalk GO mature

microRNAs (4):
- mmu-miR-124-3p
- mmu-miR-134-5p
- mmu-miR-26b-5p
- mmu-miR-758-3p
